Phenotype: Abdominal adhesions
Species: Homo sapiens
Database: Human Phenotype Ontology gene annotations
Description: Fibrous bands (i.e., bands of scar-like tissue) that span two or more intra-abdominal organs and/or the inner abdominal wall (i.e. peritoneal membrane).
Identifier: HP:0033134
Synonyms: Intra-abdominal adhesion
Parent terms: is a Abnormal abdomen morphology

Genes with this phenotype in their diseases (1):
- GTF2H5 (general transcription factor IIH subunit 5): trichothiodystrophy 3, photosensitive (OMIM:616395, 1/1)
